Organism: Homo sapiens
Source: ChEA3 tissue library, retina
Content: genes co-expressed with the factor in samples of this tissue

Co-expressed genes (300):
ZNF607 ZNF211 ZNF260 ZNF112 ZNF417 RBM39 ZNF146 ZNF841 ZNF180 ZNF443 TTC3 ZNF586 ZNF134 ZNF550 ZNF235 ZNF222 ZNF253 ZNF627 ZNF461 LRRC37B SPAG9 ZNF737 ZNF304 ZNF491 ZNF45
ZNF776 ZNF763 ADNP SS18L1 ZNF24 ARMCX5 CASC3 ELP2 ZNF350 ZNF337 ZFP30 ZNF606 ZNF160 NINL PAXBP1 KIZ ZNF404 ZNF781 SPIN3 CEP95 ZNF420 CH17-258A22.4 ZNF558 C21orf91 RGL4
BRWD3 ZNF182 MTMR3 SON ZNF551 KDM6A ZFP1 METTL16 COIL SUGP2 DLG3 ZNF137P OFD1 ZNF329 ZNF266 AMZ2P1 HEATR6 ZNF565 RBMX PAFAH1B1 ZNF175 PRPSAP2 CRKL UBA2 ZNF136
ZNF671 SYNRG ZNF778 SMAD4 MKS1 CBFA2T2 ZNF790 ZNF507 HMGN1 VN1R108P VEZF1 DDX17 YPEL1 ZNF792 CRNKL1 ZNF232 CYP2D6 MBTD1 ZIK1 ZNF133 RP11-255H23.2 ZNF708 RHOT1 ZNF302 RP5-981L23.2
ZNF615 RAE1 IST1 OGT SRRD LTN1 ZNF397 ZNF30 RP4-669P10.19 ZNF181 ZNF836 THOC2 RBBP9 ANP32A AC006449.1 AC006449.2 H1-0 GSE1 MIS12 ZNF254 ZNF833P ZNF614 SRSF6 RTL5 MTMR4
DDX5 MMD EWSR1 ZNF230 GDPD1 PANK2 RNMT CARD8 ZFP90 CBX1 RP11-15H20.8 WSCD1 ZNF616 ODAD4 RALGAPA2 ZNF433 ZNF700 ZNF559 ZBTB33 ZMAT1 ZNF594 ZSWIM3 ZNF473 ZNF711 CTC-471F3.5
CHD2 TAF1 POLR3F ZNF154 ZNF324 INSM1 MSL1 SRSF5 ZNF816 NONO TTI1 CECR2 ZNF845 ZNF532 RELCH DHX40 TMEM170A ZNF83 NPIPP1 WDR82 DCTN4 NKRF IPO5P1 RFPL3S ZNF846
AC084219.2 MORC3 NUDT21 RBL2 RPRD1B ZNF528 PBX4 DNAAF9 CFDP1 DPY19L3 EIF4A2 ZNF610 THOC1 ATRX GPRASP3 EPX SLC39A6 STX16-NPEPL1 DCAF7 CTC1 ZNF682 CASK RNFT1 PARP16 PJA1
LUC7L3 FMR1 SETD5 KCTD15 RAB11FIP1P1 GOLGA2P7 PPM1D HSDL1 EIF3L RABEP1 GABPA ZNF343 IREB2 ZNF749 INTS6L RAB28P5 ARK2C NPEPPS ZSCAN29 CCP110 GOLGA6L9 TAF9B RBM12 ZKSCAN2 RBM6
DRICH1 RALGAPB HTATSF1 WSB1 MTNAP1 RBBP6 PCDH19 ZIC3 SMARCE1 POLI ST13 MSI2 ZNF559-ZNF177 ZNF207 CTCF CHRNB4 RHBDL3 FBXO11 PCMTD2 TP53BP1 PHF6 PLCG1 H3-3B ZNF20 LIG3
ZSCAN2 ACIN1 GCNT1P1 DYRK1A LGI4 LSM14A SETD6 YTHDC1 HDAC6 SMIM17 USP10 KDM3A ARL2-SNX15 PPP1R21 DDX42 SAFB KIAA0753 CTDSPL2 POLG2 ZNF577 ELMO2 RRAGB PIAS1 TRAPPC13P1 RPAIN
TCEAL7 MIB1 PLP1 ZNF699 ZNF587B PHF21B CTD-2331H12.5 OLIG2 ZNF738 RP11-437B10.1 DCAF8 MKRN1 ZNF69 SCML2 ZNF821 ZNF799 ZNF132 ZNF567 RIOK3 TMLHE LRRC37BP1 NRIP1 DCTN5 ZNF649 NOL11

Transcription factor: ZNF227 (zinc finger protein 227)
